Organism: Mus musculus
Source: Mouse Genome Informatics, Mammalian Phenotype annotations of single-gene genotypes

Genes whose perturbation gives this phenotype (114):
- Hnrnpc (heterogeneous nuclear ribonucleoprotein C): Hnrnpc<Gt(U3His)4A4Rul>/Hnrnpc<Gt(U3His)4A4Rul> PMID:10805751
- Rbm14 (RNA binding motif protein 14): Rbm14<em1Wli>/Rbm14<em1Wli> PMID:31794640
- Cenpo (centromere protein O): Cenpo<tm1b(KOMP)Mbp>/Cenpo<tm1b(KOMP)Mbp>
- Mrps18c (mitochondrial ribosomal protein S18C): Mrps18c<tm1.1(KOMP)Vlcg>/Mrps18c<tm1.1(KOMP)Vlcg> PMID:32376682
- Ccdc93 (coiled-coil domain containing 93): Ccdc93<em1(IMPC)J>/Ccdc93<em1(IMPC)J>
- Arpp19 (cAMP-regulated phosphoprotein 19): Arpp19<tm1d(KOMP)Mbp>/Arpp19<tm1d(KOMP)Mbp> PMID:30626720
- Nhlrc2 (NHL repeat containing 2): Nhlrc2<tm1a(KOMP)Wtsi>/Nhlrc2<tm1a(KOMP)Wtsi> PMID:35258166
- Ipo11 (importin 11): Ipo11<tm1.1(KOMP)Vlcg>/Ipo11<tm1.1(KOMP)Vlcg>
- Hars2 (histidyl-tRNA synthetase 2): Hars2<em1(IMPC)J>/Hars2<em1(IMPC)J>
- Pik3c3 (phosphatidylinositol 3-kinase catalytic subunit type 3): Pik3c3<tm1.1Fawa>/Pik3c3<tm1.1Fawa> PMID:21283715
- Tomm70a (translocase of outer mitochondrial membrane 70A): Tomm70a<em1(IMPC)J>/Tomm70a<em1(IMPC)J>
- Ccdc59 (coiled-coil domain containing 59): Ccdc59<em1(IMPC)J>/Ccdc59<em1(IMPC)J>
- Sptssa (serine palmitoyltransferase, small subunit A): Sptssa<tm1b(KOMP)Wtsi>/Sptssa<tm1b(KOMP)Wtsi>
- Borcs6 (BLOC-1 related complex subunit 6): Borcs6<tm1.1(KOMP)Vlcg>/Borcs6<tm1.1(KOMP)Vlcg>
- Hnf1b (HNF1 homeobox B): Hnf1b<tm1Mya>/Hnf1b<tm1Mya> PMID:10518495; Hnf1b<tm2Mya>/Hnf1b<tm2Mya> PMID:10518495
- Ndufa9 (NADH:ubiquinone oxidoreductase subunit A9): Ndufa9<em1(IMPC)J>/Ndufa9<em1(IMPC)J> PMID:32376682
- Tpk1 (thiamine pyrophosphokinase): Tpk1<em1(IMPC)J>/Tpk1<em1(IMPC)J>
- Setd1a (SET domain containing 1A): Setd1a<tm1Afst>/Setd1a<tm1Afst> PMID:24550110; Setd1a<tm1.2Afst>/Setd1a<tm1.2Afst> PMID:24550110
- Rnf2 (ring finger protein 2): Rnf2<tm1Mvl>/Rnf2<tm1Mvl> PMID:12589020
- Atad3a (ATPase family, AAA domain containing 3A): Atad3a<Gt(E118D03)Wrst>/Atad3a<Gt(E118D03)Wrst> PMID:23372768
- Fastkd5 (FAST kinase domains 5): Fastkd5<tm1.1(KOMP)Vlcg>/Fastkd5<tm1.1(KOMP)Vlcg> PMID:32376682
- Sdhaf2 (succinate dehydrogenase complex assembly factor 2): Sdhaf2<em1(IMPC)J>/Sdhaf2<em1(IMPC)J> PMID:32376682
- Hlcs (holocarboxylase synthetase (biotin- [propriony-Coenzyme A-carboxylase (ATP-hydrolysing)] ligase)): Hlcs<em1(IMPC)J>/Hlcs<em1(IMPC)J> PMID:32376682
- Chd1 (chromodomain helicase DNA binding protein 1): Chd1<tm1b(KOMP)Rsan>/Chd1<tm1b(KOMP)Rsan> PMID:25480920
- Ube2m (ubiquitin-conjugating enzyme E2M): Ube2m<tm1.1(KOMP)Wtsi>/Ube2m<tm1.1(KOMP)Wtsi>
- l11Jus38: l11Jus38/l11Jus38 PMID:16466971
- Glrx3 (glutaredoxin 3): Glrx3<tm1.1(KOMP)Vlcg>/Glrx3<tm1.1(KOMP)Vlcg>
- Gata4 (GATA binding protein 4): Gata4<tm1Eno>/Gata4<tm1Eno> PMID:9136933
- Ramac (RNA guanine-7 methyltransferase activating subunit): Ramac<em1(IMPC)J>/Ramac<em1(IMPC)J>
- Alg13 (asparagine-linked glycosylation 13): Alg13<Gt(P088H08)Wrst>/Y
- Nars2 (asparaginyl-tRNA synthetase 2 (mitochondrial)(putative)): Nars2<em1(IMPC)J>/Nars2<em1(IMPC)J> PMID:32376682
- Strn3 (striatin, calmodulin binding protein 3): Strn3<tm1b(KOMP)Wtsi>/Strn3<tm1b(KOMP)Wtsi>
- Ezh2 (enhancer of zeste 2 polycomb repressive complex 2 subunit): Ezh2<tm1Jnw>/Ezh2<tm1Jnw> PMID:11390661; Ezh2<tm1.1Sho>/Ezh2<tm1.1Sho> PMID:18311137
- Myh9 (myosin, heavy polypeptide 9, non-muscle): Myh9<tm1Maco>/Myh9<tm1Maco> PMID:20679233
- Tjp2 (tight junction protein 2): Tjp2<tm1Whun>/Tjp2<tm1Whun> PMID:18172007
- Arid1a (AT-rich interaction domain 1A): Arid1a<tm1.2Zhwa>/Arid1a<tm1.2Zhwa> PMID:18448678
- Trim59 (tripartite motif-containing 59): Trim59<tm1Ryag>/Trim59<tm1Ryag> PMID:29467473
- Elof1 (ELF1 homolog, elongation factor 1): Elof1<tm1.1(KOMP)Vlcg>/Elof1<tm1.1(KOMP)Vlcg> PMID:31276560
- Isca1 (iron-sulfur cluster assembly 1): Isca1<tm1b(KOMP)Wtsi>/Isca1<tm1b(KOMP)Wtsi> PMID:32376682
- Eif4g2 (eukaryotic translation initiation factor 4, gamma 2): Eif4g2<tm1Yam>/Eif4g2<tm1Yam> PMID:11032820
- Mrpl3 (mitochondrial ribosomal protein L3): Mrpl3<em1(IMPC)J>/Mrpl3<em1(IMPC)J> PMID:32376682
- Serpinb5 (serine (or cysteine) peptidase inhibitor, clade B, member 5): Serpinb5<tm1Zha>/Serpinb5<tm1Zha> PMID:14985257
- Bcs1l (BCS1 homolog, ubiquinol-cytochrome c reductase complex chaperone): Bcs1l<tm1.1(KOMP)Vlcg>/Bcs1l<tm1.1(KOMP)Vlcg> PMID:32376682
- Txnrd1 (thioredoxin reductase 1): Txnrd1<tm1.1Ees>/Txnrd1<tm1.1Ees> PMID:17697936
- Foxd3 (forkhead box D3): Foxd3<tm1Lby>/Foxd3<tm1Lby> PMID:12381664; Foxd3<tm1.1Lby>/Foxd3<tm1.1Lby> PMID:12381664; Foxd3<tm2Lby>/Foxd3<tm2Lby> PMID:12381664
- Stat3 (signal transducer and activator of transcription 3): Stat3<tm1Aki>/Stat3<tm1Aki> PMID:9108058
- Lmbrd1 (LMBR1 domain containing 1): Lmbrd1<tm1.1Bvs>/Lmbrd1<tm1.1Bvs> PMID:27061115
- Metap2 (methionine aminopeptidase 2): Metap2<tm1.2Ccr>/Metap2<tm1.2Ccr> PMID:16790550
- Trit1 (tRNA isopentenyltransferase 1): Trit1<tm1.1(KOMP)Vlcg>/Trit1<tm1.1(KOMP)Vlcg> PMID:32376682
- Uqcr10 (ubiquinol-cytochrome c reductase, complex III subunit X): Uqcr10<em1(IMPC)Bay>/Uqcr10<em1(IMPC)Bay>
- Ubiad1 (UbiA prenyltransferase domain containing 1): Ubiad1<tm1.1Thka>/Ubiad1<tm1.1Thka> PMID:25127365
- Sepsecs (Sep (O-phosphoserine) tRNA:Sec (selenocysteine) tRNA synthase): Sepsecs<em1(IMPC)Tcp>/Sepsecs<em1(IMPC)Tcp>
- Timm22 (translocase of inner mitochondrial membrane 22): Timm22<tm1b(KOMP)Wtsi>/Timm22<tm1b(KOMP)Wtsi> PMID:32376682
- Nf2 (neurofibromin 2): Nf2<tm1Tyj>/Nf2<tm1Tyj> PMID:9171370
- Casc3 (exon junction complex subunit): Casc3<tm1.1(KOMP)Vlcg>/Casc3<tm1.1(KOMP)Vlcg>
- Rps27 (ribosomal protein S27): Rps27<em1(IMPC)Bay>/Rps27<em1(IMPC)Bay>
- Snrnp40 (small nuclear ribonucleoprotein 40 (U5)): Snrnp40<em1(IMPC)Bay>/Snrnp40<em1(IMPC)Bay>
- Ap2s1 (adaptor-related protein complex 2, sigma 1 subunit): Ap2s1<em1(IMPC)Tcp>/Ap2s1<em1(IMPC)Tcp>
- Mrps25 (mitochondrial ribosomal protein S25): Mrps25<tm1.1(KOMP)Vlcg>/Mrps25<tm1.1(KOMP)Vlcg> PMID:32376682
- B4gat1 (beta-1,4-glucuronyltransferase 1): B4gat1<tm1.1(KOMP)Vlcg>/B4gat1<tm1.1(KOMP)Vlcg>
- Mrpl22 (mitochondrial ribosomal protein L22): Mrpl22<tm1b(KOMP)Mbp>/Mrpl22<tm1b(KOMP)Mbp> PMID:32376682
- 2310011J03Rik (RIKEN cDNA 2310011J03 gene): 2310011J03Rik<em1(IMPC)Mbp>/2310011J03Rik<em1(IMPC)Mbp>
- Sbds (SBDS ribosome maturation factor): Sbds<tm1Jrom>/Sbds<tm1Jrom> PMID:16914746
- Pkm (pyruvate kinase, muscle): Pkm<em1(IMPC)Bay>/Pkm<em1(IMPC)Bay>
- Cops5 (COP9 signalosome subunit 5): Cops5<tm1Jka>/Cops5<tm1Jka> PMID:15299027
- Ska2 (spindle and kinetochore associated complex subunit 2): Ska2<tm1b(KOMP)Wtsi>/Ska2<tm1b(KOMP)Wtsi>
- Mtpap (mitochondrial poly(A) polymerase): Mtpap<tm1.1(KOMP)Vlcg>/Mtpap<tm1.1(KOMP)Vlcg> PMID:32376682
- Mesd (mesoderm development LRP chaperone): Mesd<tm2.1Bch>/Mesd<tm2.1Bch> PMID:24124512; Mesd<tm1Bch>/Mesd<tm2.1Bch> PMID:24124512
- Ext2 (exostosin glycosyltransferase 2): Ext2<tm1Werb>/Ext2<tm1Werb> PMID:16236767
- Ndufa13 (NADH:ubiquinone oxidoreductase subunit A13): Ndufa13<tm1Xc>/Ndufa13<tm1Xc> PMID:15367666
- Rab11a (RAB11A, member RAS oncogene family): Rab11a<tm1b(KOMP)Wtsi>/Rab11a<tm1b(KOMP)Wtsi>
- Dolk (dolichol kinase): Dolk<em1(IMPC)J>/Dolk<em1(IMPC)J>
- Cxxc1 (CXXC finger protein 1): Cxxc1<tm1Skk>/Cxxc1<tm1Skk> PMID:11604496
- Ctnnb1 (catenin beta 1): Ctnnb1<tm1Wbm>/Ctnnb1<tm1Wbm> PMID:10662781; Ctnnb1<tm2Wbm>/Ctnnb1<tm2Wbm> PMID:10662781; Ctnnb1<tm3Wbm>/Ctnnb1<tm3Wbm> PMID:10662781
- Ndufa11 (NADH:ubiquinone oxidoreductase subunit A11): Ndufa11<em1(IMPC)Bay>/Ndufa11<em1(IMPC)Bay>
- Zbtb17 (zinc finger and BTB domain containing 17): Zbtb17<tm1Elr>/Zbtb17<tm1Elr> PMID:14560010
- Washc4 (WASH complex subunit 4): Washc4<em1(IMPC)J>/Washc4<em1(IMPC)J>
- Xrcc1 (X-ray repair complementing 1): Xrcc1<tm1Rpe>/Xrcc1<tm1Rpe> PMID:10191063
- Arc (activity regulated cytoskeletal-associated protein): Arc<tm1Amt>/Arc<tm1Amt> PMID:10727859
- Ext1 (exostosin glycosyltransferase 1): Ext1<tm1.2Vcs>/Ext1<tm1.2Vcs> PMID:20080592
- Efl1 (elongation factor like GTPase 1): Efl1<em1(IMPC)Bay>/Efl1<em1(IMPC)Bay>
- l11Jus3: l11Jus3/l11Jus3 PMID:12955145
- Mrps22 (mitochondrial ribosomal protein S22): Mrps22<tm1.1(KOMP)Vlcg>/Mrps22<tm1.1(KOMP)Vlcg> PMID:32376682
- Mars2 (methionine-tRNA synthetase 2 (mitochondrial)): Mars2<tm1.1(KOMP)Vlcg>/Mars2<tm1.1(KOMP)Vlcg> PMID:32376682
- Taf13 (TATA-box binding protein associated factor 13): Taf13<em1(IMPC)J>/Taf13<em1(IMPC)J> PMID:38593904
- Knk: Knk/Knk PMID:19877283
- Syf2 (SYF2 homolog, RNA splicing factor (S. cerevisiae)): Syf2<Gt(PST25562)Mfgc>/Syf2<Gt(PST25562)Mfgc> PMID:22448250
- Eipr1 (EARP complex and GARP complex interacting protein 1): Eipr1<em1(IMPC)J>/Eipr1<em1(IMPC)J>
- Ndufs8 (NADH:ubiquinone oxidoreductase core subunit S8): Ndufs8<em1(IMPC)J>/Ndufs8<em1(IMPC)J> PMID:32376682
- Exosc1 (exosome component 1): Exosc1<em1(IMPC)J>/Exosc1<em1(IMPC)J> PMID:37940010
- Cops3 (COP9 signalosome subunit 3): Cops3<tm1Jrl>/Cops3<tm2Jrl> PMID:12972600
- Rab7 (RAB7, member RAS oncogene family): Rab7<tm1.2Ywd>/Rab7<tm1.2Ywd> PMID:22990867
- Kdm1a (lysine (K)-specific demethylase 1A): Kdm1a<tm1.2Tche>/Kdm1a<tm1.2Tche> PMID:19098913
- Ylpm1 (YLP motif containing 1): Ylpm1<tm1b(KOMP)Wtsi>/Ylpm1<tm1b(KOMP)Wtsi>
- Pnn (pinin): Pnn<tm1Sps>/Pnn<tm1.2Sps> PMID:17654715
- Tfap2c (transcription factor AP-2, gamma): Tfap2c<tm1Will>/Tfap2c<tm1Will> PMID:12015300
- Nup54 (nucleoporin 54): Nup54<em1(IMPC)Bay>/Nup54<em1(IMPC)Bay>
- Mtx2 (metaxin 2): Mtx2<em1(IMPC)J>/Mtx2<em1(IMPC)J>
- Clpx (caseinolytic mitochondrial matrix peptidase chaperone subunit): Clpx<tm1.1(KOMP)Vlcg>/Clpx<tm1.1(KOMP)Vlcg> PMID:32376682
- Smad4 (SMAD family member 4): Smad4<tm1Mak>/Smad4<tm1Mak> PMID:9420335; Smad4<m4Mag>/Smad4<tm1Cxd> PMID:12432092; Smad4<m4Mag>/Smad4<m4Mag> PMID:12432092
- Ddx59 (DEAD box helicase 59): Ddx59<em1(IMPC)J>/Ddx59<em1(IMPC)J>
- Pax3 (paired box 3): Pax3<Sp-4H>/Pax3<Sp-4H> PMID:8661050
- Smad2 (SMAD family member 2): Smad2<tm1Cxd>/Smad2<tm1Cxd> PMID:9689088
- Wdr25 (WD repeat domain 25): Wdr25<em1(IMPC)J>/Wdr25<em1(IMPC)J>
- Gclc (glutamate-cysteine ligase, catalytic subunit): Gclc<tm1Mwl>/Gclc<tm1Mwl> PMID:10805773
- Lamb1 (laminin B1): Lamb1<GT(PST084)Byg>/Lamb1<GT(PST084)Byg> PMID:15102706
- Mrpl44 (mitochondrial ribosomal protein L44): Mrpl44<em1(IMPC)J>/Mrpl44<em1(IMPC)J> PMID:32376682
- Mob4 (MOB family member 4, phocein): Mob4<em1(IMPC)J>/Mob4<em1(IMPC)J>
- Actr8 (ARP8 actin-related protein 8): Actr8<tm1.1(KOMP)Vlcg>/Actr8<tm1.1(KOMP)Vlcg>
- Hira (histone cell cycle regulator): Hira<tm1Pjs>/Hira<tm1Pjs> PMID:11884616
- Gpx4 (glutathione peroxidase 4): Gpx4<tm1Prol>/Gpx4<tm1Prol> PMID:12566075; Gpx4<tm1Yana>/Gpx4<tm1Yana> PMID:12745070; Gpx4<tm4Marc>/Gpx4<tm4Marc> PMID:25922076
- Armc5 (armadillo repeat containing 5): Armc5<tm1Stra>/Armc5<tm1Stra> PMID:28911199
- Wnt3 (WNT family member 3): Wnt3<tm1Brd>/Wnt3<tm1Brd> PMID:10431240; Wnt3<tm1Amc>/Wnt3<tm1Amc> PMID:12569130
- Bmpr2 (bone morphogenetic protein receptor type 2): Bmpr2<tm1Kmi>/Bmpr2<tm1Kmi> PMID:10772805

Phenotype: failure to gastrulate
inability to differentiate and invaginate the primary germ layers
Identifier: MP:0001696
Parent terms: is a abnormal gastrulation
